microvillar actin bundle assembly
Macaca mulatta, Gene Ontology annotations

Assembly of the parallel bundle of actin filaments at the core of a microvillus.

Identifier: GO:0030034
Parent terms: is a parallel actin filament bundle assembly; part of microvillus assembly
Aspect: biological process
Evidence codes: IBA biological aspect of ancestor; IEA electronic annotation

Genes annotated directly (1):
- ESPN (espin): involved in, IBA; IEA
